Organism: Danio rerio
Source: Alliance of Genome Resources disease annotations
Evidence codes: IEA electronic annotation

Associated genes (1):
- fancf: implicated via orthology, IEA based on FANCF (Hsa)

Disease: Fanconi anemia complementation group F
A Fanconi anemia that has material basis in homozygous or compound heterozygous mutation in the FANCF gene on chromosome 11p15.
Identifier: DOID:0111088
Synonyms: FANCF; FANCF-RELATED DISORDERS
Parent terms: is a monogenic disease; is a Fanconi anemia
